Organism: Macaca mulatta
Source: Gene Ontology annotations
Aspect: biological process
Evidence codes: IEA electronic annotation

Genes annotated directly (1):
- ATF6 (activating transcription factor 6): involved in, IEA

GO term: positive regulation of ATF6-mediated unfolded protein response
Any process that activates or increases the frequency, rate or extent of the ATF6-mediated unfolded protein response.
Identifier: GO:1903893
Synonyms: positive regulation of activating transcription factor 6 signaling in unfolded protein response; positive regulation of ATF6 branch of UPR; positive regulation of endoplasmic reticulum unfolded protein response; ATF6 signaling; positive regulation of UPR signaling by ATF6 stress sensor; up regulation of activating transcription factor 6 signaling in unfolded protein response; up regulation of ATF6 branch of UPR
Parent terms: is a positive regulation of endoplasmic reticulum unfolded protein response; is a regulation of ATF6-mediated unfolded protein response
Regulates: positively regulates ATF6-mediated unfolded protein response
